Organism: Saccharomyces cerevisiae S288C
Source: Saccharomyces Genome Database phenotype annotations

Genes whose perturbation gives this phenotype (1):
- SIS1 (type II HSP40 co-chaperone SIS1): reduction of function, classical genetics, increased propagation of the weak [PSI+] strain, based on nonsense suppression, but decreased in a s PMID:32497100

Phenotype: prion inheritance: increased
The transmission of prions from a mother cell to a daughter cell during budding.
